Set: neurotransmitter biosynthetic process (GO:0042136)
Species: Caenorhabditis elegans
Database: WormEnrichr library GO Biological Process AutoRIF
Set type: genes linked to the term through PubMed papers that mention both

Genes (73):
- aak-2 (5'-AMP-activated protein kinase catalytic subunit alpha-2)
- acc-1 (Acetylcholine-gated chloride channel subunit acc-1;Ligand-gated ion channel 50)
- acc-2 (Acetylcholine-gated chloride channel subunit acc-2)
- ace-1 (Acetylcholinesterase 1)
- ace-2 (Carboxylic ester hydrolase)
- acr-19 (AcetylCholine Receptor)
- acr-2 (Acetylcholine receptor subunit beta-type acr-2)
- acr-8 (AcetylCholine Receptor)
- age-1 (Phosphatidylinositol 3-kinase age-1)
- anmt-1 (Nicotinamide N-methyltransferase)
- avr-14 (Ig-like domain-containing protein;Neurotransmitter-gated ion-channel ligand-binding domain-containing protein)
- avr-15 (Ig-like domain-containing protein;Neurotransmitter-gated ion-channel transmembrane domain-containing protein)
- bus-8
- casy-1 (Calsyntenin C-terminal domain-containing protein;Secreted calsyntenin-1)
- cat-4 (GTP cyclohydrolase 1)
- ced-10 (Ras-related protein ced-10)
- crt-1 (Calreticulin)
- ctl-2 (Peroxisomal catalase 1)
- ctl-3 (Catalase)
- cyp-35A2 (CYtochrome P450 family)
- daf-16 (Forkhead box protein O)
- daf-2 (Insulin-like receptor subunit beta;Protein kinase domain-containing protein;receptor protein-tyrosine kinase)
- daf-7 (Dauer larva development regulatory growth factor daf-7)
- dat-1 (Sodium-dependent dopamine transporter)
- dop-1 (Dopamine receptor 1)
- dop-2 (Dopamine receptor 2)
- dop-3 (Dopamine receptor 3)
- gbb-2 (Gamma-aminobutyric acid type B receptor subunit 2)
- glc-1 (Glutamate-gated chloride channel alpha)
- glit-1 (Neuroligin-like protein glit-1)
- grk-2 (G protein-coupled receptor kinase 2)
- jnk-1 (Stress-activated protein kinase jnk-1)
- kgb-1 (GLH-binding kinase 1)
- let-60 (Ras protein let-60)
- lev-1 (Acetylcholine receptor subunit beta-type lev-1)
- lev-8 (AcetylCholine Receptor)
- lin-12 (lin-12/Notch intracellular domain)
- lin-45 (Raf homolog serine/threonine-protein kinase)
- mdt-28 (Coiled-coil domain-containing protein mdt-28)
- mig-2 (Ras-related C3 botulinum toxin substrate 1;Signal recognition particle protein)
- mod-5 (Transporter)
- nab-1 (Neurabin-1)
- nca-2 (Ion transport domain-containing protein)
- nhr-1 (Nuclear hormone receptor family member nhr-1;Nuclear receptor domain-containing protein)
- nlp-14 (Neuropeptide-Like Protein)
- nlp-18 (Neuropeptide-Like Protein)
- nlp-3 (Neuropeptide-Like Protein)
- nlp-9 (Neuropeptide-Like Protein)
- npr-1 (Neuropeptide receptor npr-1)
- nprl-2 (Nitrogen permease regulator 2)
- osm-11 (Notch ligand osm-11)
- oxi-1 (Ubiquitin-protein ligase E3B)
- rac-2 (Ras-related protein rac-2)
- rho-1 (Ras-like GTP-binding protein rhoA)
- rol-6 (Cuticle collagen rol-6)
- ser-1 (G-protein coupled receptors family 1 profile domain-containing protein)
- sir-2.1 (NAD-dependent protein deacetylase sir-2.1)
- skn-1 (BZIP domain-containing protein;Protein skinhead-1)
- sod-1 (Superoxide dismutase)
- ssu-1 (Sulfotransferase ssu-1)
- syd-1 (Rho GTPase-activating protein syd-1)
- tph-1 (Biopterin-dependent aromatic amino acid hydroxylase family profile domain-containing protein)
- tsp-17 (Tetraspanin-17)
- ttr-33 (Transthyretin-like protein 33)
- ttr-52 (Transthyretin-like protein 52)
- unc-13 (Phorbol ester/diacylglycerol-binding protein unc-13;Protein kinase C)
- unc-29 (Acetylcholine receptor subunit beta-type unc-29)
- unc-38 (Acetylcholine receptor subunit alpha-type unc-38)
- unc-49 (Gamma-aminobutyric acid receptor subunit beta;Neur_chan_memb domain-containing protein;Neurotransmitter-gated ion-channel ligand-binding domain-containing protein;Neurotransmitter-gated ion-channel transmembrane domain-containing protein;uncharacterized protein)
- unc-50 (Protein unc-50)
- unc-63 (Acetylcholine receptor subunit alpha-type unc-63)
- unc-77 (Sodium leak channel NALCN)
- zip-2 (Transcription factor zip-2)
